oocyte number decreased WBPhenotype:0001944
Caenorhabditis elegans, WormEnrichr library RNAi Phenotypes WormBase 2018

Set type: genes associated with a phenotype

Genes (332):
abcf-1, aco-2, acs-1, act-1, act-2, act-3, act-4, act-5, algn-2, apb-1, apc-1, apc-11, apc-17, apc-2, aps-3, asb-1, atad-3, atln-1, atp-2, bath-44, bcas-2, bud-13, bud-31, byn-1, C01B9.1,
C05C8.7, C14C11.4, C36A4.4, C47G2.3, C49A9.9, cars-1, cbp-1, cdc-25.1, cdk-1, ced-3, chc-1, chs-1, cki-1, clec-207, clec-208, cmd-1, cmtr-1, cogc-2, cogc-4, col-131, copd-1, cpsf-1, cra-1, csn-2, csn-6,
ctps-1, cyb-3, cyc-2.1, czw-1, dad-1, dars-1, dgtr-1, dhc-1, dlc-1, dut-1, dvc-1, dyn-1, E02H9.3, ect-2, eef-1A.1, eef-1A.2, eef-1G, eftu-2, egg-3, egl-45, eif-1, eif-2Bdelta, eif-2beta, eif-2gamma, eif-3.B,
eif-3.C, eif-3.I, elt-2, emb-1, erfa-1, erfa-3, erh-2, exos-9, F01G10.9, F15D3.4, F21D12.2, F21D5.7, F26C11.3, F29G6.1, F32D8.13, F32D8.5, F37C12.14, F38A1.8, F59E12.17, fasn-1, fbxb-72, fib-1, gars-1, gfat-1, gfat-2,
ggtb-1, gld-1, glp-4, grl-10, his-18, his-19, his-21, his-31, his-33, his-47, his-51, his-57, his-61, his-65, his-68, his-7, hmg-3, hmgr-1, hmgs-1, hrpr-1, hsp-1, hsp-4, iff-1, ifg-1, ify-1,
imb-3, inx-14, inx-8, inx-9, itr-1, K07F5.14, K10F12.6, kars-1, lars-1, let-526, let-607, let-70, let-765, let-767, lin-3, lpd-2, lpd-7, lpin-1, lsm-5, mat-3, mcm-6, mdt-15, mdt-17, mek-2, mog-5,
mpk-1, mrpl-47, mrps-10, mup-2, mup-4, nars-1, ndab-2, ned-8, nhr-112, nkb-1, nmy-2, noah-2, nol-56, npp-10, npp-20, npp-7, nspb-1, nspb-2, nspb-3, nspb-4, nspb-5, nssp-34, osgn-1, ostb-1, pap-1,
pat-3, pat-4, pcf-11, pcn-1, pdha-1, perm-1, perm-2, perm-5, pes-8, pigb-1, pitp-1, plc-1, plrg-1, pnk-1, pod-1, pop-1, prp-19, prp-38, prp-4, prp-8, puf-11, puf-3, R09E10.6, R186.3, R186.8,
rab-11.1, rab-11.2, rab-5, rab-6.2, ran-1, ran-2, rars-1, rbx-1, rei-2, rga-3, rho-1, rig-6, rike-1, rmd-1, rme-8, rnr-1, rnr-2, rpb-11, rpb-2, rpc-25, rpl-10a, rpl-10L, rpl-11.1, rpl-11.2, rpl-12,
rpl-13, rpl-14, rpl-15, rpl-17, rpl-18, rpl-18A, rpl-19, rpl-21, rpl-22, rpl-23, rpl-23A.2, rpl-24, rpl-26, rpl-3, rpl-30, rpl-31, rpl-35, rpl-36, rpl-39, rpl-4, rpl-5, rpl-6, rpl-7, rpl-7A, rpl-8,
rpl-9, rplp-0, rpn-6.1, rps-10, rps-11, rps-12, rps-13, rps-14, rps-15, rps-17, rps-19, rps-20, rps-21, rps-23, rps-24, rps-26, rps-27A, rps-28, rps-3A, rps-5, rps-6, rps-7, rps-8, rps-9, rrsr-1,
sam-4, sca-1, sec-23, sec-24.2, sec-5, skp-1, sna-3, snr-2, snr-4, snr-5, snr-7, spcs-1, spg-7, spin-2, spk-1, spl-1, srpa-68, syf-1, syf-3, syx-5, T02H6.11, T04A8.7, T07A9.14, T09B9.1, T26G10.1,
tads-1, teg-4, thoc-2, timm-23, tkr-3, tomm-40, tost-1, tpst-2, trcs-1, ttr-14, txdc-9, ubq-1, ubq-2, ucr-1, unc-32, unc-45, uri-1, utp-14, vab-15, vha-11, vha-12, vha-17, vps-4, vtip-1, Y48G8AL.7,
Y51A2A.4, Y51H7C.41, Y54G2A.15, Y57G7A.5, Y73B3A.18, ykt-6, ZC434.4
